Organism: Homo sapiens
Source: miEAA, NPInter mature

microRNAs (4):
- hsa-miR-22-3p
- hsa-miR-342-3p
- hsa-miR-377-3p
- hsa-miR-532-3p

microRNA set: NONHSAG025198
